Organism: Homo sapiens
Source: UniBind robust binding sites (part 4 of 11)
Method: ChIP-seq peaks with a well-placed motif match, within 1000 bases of a transcription start site; from most of the collection's experiments

Genes with a site, most supported first, continued:
PCSK4, DOT1L, THOP1, TLE5, NCLN, HMG20B, TICAM1, UHRF1, TRIP10, ENSG00000267852, STXBP2, AC008763.1, MARCHF2, OLFM2, S1PR2, ICAM3, RAB3D, ECSIT, ELOF1, GCDH, ADGRE2, BRD4, AC005785.1, KLF2, EPS15L1,
NR2F6, ANO8, MIR3189, ISYNA1, KLHL26, UPF1, GDF1, CERS1, POP4, RHPN2, ENSG00000289378, KMT2B, SDHAF1, SYNE4, ZNF790, ENSG00000267422, ECH1, SERTAD3, TGFB1, KCNN4, TOMM40, ENSG00000267282, RELB, PPP1R37, ERCC2,
HNRNPMP2, INAFM1, KPTN, ENSG00000268061, TMEM143, SYNGR4, AC022154.1, FLT3LG, ENSG00000273189, FUZ, NR1H2, ZNF613, LOC122539214, ZNF320, CNOT3, LENG8, LENG8-AS1, LENG9, NAT14, ZNF547, TRAPPC2B, ENSG00000268133, ZNF749, ZNF8-ERVK3-1, ZNF8-DT,
ZNF8, A1BG-AS1, GRHL1, LOC105373422, ROCK2, SDC1, FAM228B, ADGRF3, TMEM214, AGBL5, PREB, LINC03063, ENSG00000271443, EPAS1, CEP68, CNRIP1, LINC01816, PAIP2B, ENSG00000257800, RTKN, MOGS, AC005041.5, MRPL19, EIF2AK3-DT, TMEM127,
LOC124900516, CHST10, TMEM87B, AC093675.1, TTL, ENSG00000226856, BIN1, SMPD4, MZT2B, PTPN18, MZT2A, MGAT5, MCM6, KYNU, TANC1, PSMD14, GCA, COBLL1, SCN9A, STK39, SSB, ENSG00000232788, HOXD1, HAGLR, MIR7704,
MYO1B, MYO1B-AS1, COQ10B, TMEM237, AC007279.2, ZDBF2, FZD5, IGFBP2, LOC124906119, ENSG00000290093, OBSL1, COPS7B, GBX2, ILKAP, PPP1R7, PASK, FARP2, BOK, LOC105373974, AC114730.1, TRIB3, TBC1D20, FAM110A, DDRGK1, DNAAF9,
FERMT1, JAG1, ENSG00000273998, ZNF337, MIR3193, BCL2L1, NOL4L, SNTA1, ZNF341, LOC124904890, MYH7B, CEP250, RALGAPB, LPIN3, MYBL2, PABPC1L, PLTP, RNU6-563P, KCNB1, AL161937.1, LINC01275, DPM1, MOCS3, NFATC2, PRELID3B,
ARFGAP1, EEF1A2, ADAMTS1, EVA1C, CBR3-AS1, CHAF1B, HLCS-AS1, MIR6508, PFKL, TRPM2, ITGB2, SLX9, LINC01547, IL17RA, TUBA8, TANGO2, LOC107985532, MIR301B, ENSG00000227710, MIF, LRP5L, NF2, TCN2, LARGE1, ANKRD54,
CBY1, FAM227A, CBX7, ENSG00000184068, PNPLA3, CDPF1, ENSG00000289858, GTSE1, GTSE1-DT, ALG12, CRELD2, DENND6B, CIMAP1B, ARSA, ENSG00000289244, BHLHE40, BHLHE40-AS1, RAD18, MTMR14, PRRT3-AS1, ENSG00000272410, SEC13, NUP210, SH3BP5, HACL1,
UBE2E2, UBE2E1, ENSG00000223791, THRB, ENSG00000228791, TGFBR2, CMTM7, CRTAP, AC092053.2, ZNF620, CTNNB1, CCDC13, CSPG5, NCKIPSD, LOC124909376, DAG1, CAMKV, SCAANT1, CIP2A, DZIP3, USF3, GPR156, RABL3, GTF2E1, SEMA5B,
HACD2, ENSG00000239523, HEG1, MIR6825, MGLL, HMCES, AC137695.3, ENSG00000206417, SLC35G2, MRAS, PIK3CB, ATP1B3, ATR, WWTR1-AS1, WWTR1, SERP1, ENSG00000244265, PLCH1, LINC02029, IQCJ-SCHIP1, IL12A-AS1, PDCD10, SERPINI1, ECT2, MAP6D1,
CLCN2, DNAJB11, TBCCD1, GPS2P2, SNORD2, LPP, LPP-AS2, IL1RAP, OPA1, EEF1A1P23, PCYT1A, CTBP1-DT, TACC3, LETM1, NSD2, CFAP99, WDR1, TAPT1-AS1, DCUN1D4, ENSG00000272969, REST, CDKL2, SCARB2, STBD1, ENSG00000289515,
ENSG00000284968, PPP3CA, PPP3CA-DT, TET2, LEF1, PDE5A, MAML3, ENSG00000196951, SLC10A7, NR3C2, FHIP1A-DT, FHIP1A, FNIP2, WDR17, CDKN2AIP, AC099343.2, FAM149A, SLC12A7, ENSG00000188002, SDHAP3, NDUFS6, CMBL, DAP, DAP-DT, ENSG00000251131,
NIM1K, MCIDAS, MAP3K1, PDE4D, ENSG00000288936, MAST4, AC010273.2, CDK7, PTCD2, NSA2, GFM2, F2R, ENSG00000225407, AGGF1, ENSG00000285000, TMEM161B, TMEM161B-DT, MEF2C, LUCAT1, ENSG00000287180, GPR150, MACIR, MAN2A1, CSNK1G3, C5orf63,
ENSG00000279446, CDC42SE2, SKP1, C5orf24, PITX1, MACROH2A1, VTRNA2-1, Vault-3, RNU6-1148P, CDC25C, CXXC5, SRA1, PCDH1, LINC01844, AFAP1L1, PCYOX1L, ENSG00000253618, RGS14, ENSG00000279821, RMND5B, MGAT4B, RASGEF1C, ENSG00000272277, AL138831.1, PRP4K,
BMP6, SYCP2L, CD83, JARID2-AS1, DTNBP1, AL512380.2, MRS2, KIAA0319, H2AC8, ZSCAN12, ENSG00000286819, Z98745.2, SNORD48, ZBTB12, AGPAT1, RNF5, TAP2, ENSG00000250264, PSMB9, SLC39A7, RXRB, SNRPC, BLTP3A, PPARD, ZFAND3,
KIF6, PAQR8, GSTA5, PTP4A1, AL135905.1, LOC128125822, KHDC1, BCKDHB, TENT5A, CYB5R4, RRAGD, LYRM2, CASP8AP2, BACH2, ENSG00000260271, HACE1, ENSG00000271099, LIN28B, CEP57L1, CALHM6, FAM184A, SGK1, MAP3K5, PERP, ENSG00000289851,
STXBP5-AS1, RAET1E-AS1, ZDHHC14, AL117344.2, MAP3K4, MAP3K4-AS1, RPS6KA2, ERMARD, DYNLT2, PDGFA-DT, SUN1, ELFN1, GNA12, RADIL, DAGLB, CDCA7L, HOXA11-AS, MTURN, FKBP9, STK17A, TMED4, AC004938.2, H2AZ2-DT, CCM2, STX1A,
ABHD11, METTL27, HIP1, AC003991.1, SRI, BET1, PON2, ENSG00000232445, SH2B2, FAM185A, AC105052.5, SAMTOR, ENSG00000273571, GRM8, ATP6V1F, FLNC-AS1, STRIP2, CEP41, AKR1B1, KLRG2, MKRN1, ZNF212, ZNF767P, ENSG00000188707, ACTR3C,
LRRC61, EN2-DT, EN2, MNX1, ENSG00000243479, INTS10, NPM2, NUDT18, C8orf58, ELP3, ZNF395, EXTL3-AS1, SARAF, LEPROTL1, ENSG00000289334, GTF2E2, NRG1, ZNF703, ADGRA2, SPIDR, BPNT2, ENSG00000251396, AC068389.1, CHD7, CA2,
ENSG00000253549, WWP1-AS1, C8orf88, CIBAR1-DT, PDP1, MIR378D2HG, MIR378D2, SLEAR, NCALD, ENSG00000253633, CTHRC1, ENSG00000251003, EBAG9, EBAG9UORF, RAD21, RAD21-AS1, MIR3610, SNTB1, AC068228.3, MTSS1, NSMCE2, WASHC5, MIR1204, PHF20L1, ARC,
GFUS, GRINA, GPAA1, MAF1, LOC124902108, CD274, MLLT3, AQP3, RPP25L, EXOSC3, ENSG00000255872, C9orf40, ENSG00000287750, SPIN1, ANKRD19P, LOC101929748, ENSG00000288271, CARD19, WNK2, ENSG00000289031, AL161729.1, PRXL2C, AL359710.1, FSD1L, AC006450.1,
LHX2, HSPA5, HSPA5-DT, ZNF79, STXBP1, PTRH1, ST6GALNAC4, PIP5KL1, SPTAN1, LOC101929270, ENDOG, NCS1, LAMC3, BRD3, LINC02846, TMEM141, ENSG00000272896, ABCA2, UAP1L1, GRIN1, MIR3621, NSMF, ZMYND19, EHMT1, ARRDC1-AS1,
PRPS2, ZRSR2, CDKL5, PHKA2, ENSG00000286724, SH3KBP1, AF241728.2, MID1IP1, MAGIX, ENSG00000279422, NUDT11, WNK3, APEX2, LAS1L, NALF2, SNX12, UPRT, ARMCX6, ARMCX5, ARMCX5-GPRASP2, GPRASP3, BEX2, TCEAL1, RADX, ZBTB33,
ENSG00000235189, MAP7D3, EOLA2, EOLA2-DT, VMA21, AF274853.1, AL645608.1, AGRN, LINC01134, ICMT, ICMT-DT, ESPN, NOL9, TAS1R1, ENSG00000270330, PIK3CD, KIF1B, FBXO6, PLOD1, KAZN, FAM131C, SDHB, LINC00339, LINC01635, ENSG00000289694,
ASAP3, ID3, RCAN3, WDTC1, MED18, SNHG3, SNORA73A, HDAC1, MARCKSL1, ZMYM4, MAP7D1, MYCBP, ZFP69, SCMH1-DT, RIMKLA, ERMAP, CFAP144, TUT4, MAGOH, MAGOH-DT, PRKAA2, DOCK7, DOCK7-DT, SLC35D1, RABGGTB,
TTLL7, MCOLN2, FNBP1L, SLC25A24, AL359258.2, ENSG00000280186, CYB561D1, GSTM3, CEPT1, DRAM2, LRIG2, LRIG2-DT, SIKE1, LIX1L, ACP6, MCL1, AL450992.1, FLG-AS1, SLC27A3, LOC124904686, MEX3A, PMF1, PMF1-BGLAP, AL590666.5, ETV3,
PIGM, IGSF8, MAEL, ILDR2, MPZL1, ENSG00000285622, C1orf53, CAMSAP2, KIF21B, AL358473.1, NAV1, PPP1R12B, KDM5B, MAPKAPK2, YOD1, PLXNA2, C1orf74, LPGAT1, LPGAT1-AS1, ENSG00000286231, ENSG00000227925, CNIH3, CNIH3-AS2, LOC105373289, ARF1,
OBSCN-AS1, FAM89A, ENSG00000289377, KIF26B, LINC02897, PITRM1, HACD1, AL359546.1, ZEB1-AS1, LOC124906892, WASHC2C, ENSG00000290460, TIMM23B-AGAP6, TIMM23B, PARG, PBLD, AIFM2, SLC29A3, CHST3, MICU1, USP54, PLAU, SAMD8, HTR7, RPP30,
PPP1R3C, SORBS1, CNNM1, CHUK, ENSG00000227492, KCNIP2, GBF1, CUEDC2, MIR4482, RBM20, ENSG00000233547, FGFR2, BCCIP, PAOX, MIR6743, PGGHG, AC136475.3, PNPLA2, POLR2L, TOLLIP-DT, KCNQ1OT1, RRM1, DENND2B, E2F8, FANCF,
SVIP, AC006299.1, KIF18A, LOC124902847, IFTAP, RAG2, MDK, ATG13, HARBI1, FAM111A, FAM111A-DT, LOC100422399, FTH1, ENSG00000279491, INTS5, ZFTA, VEGFB, AP001453.1, PLCB3, NRXN2, ENSG00000278952, MIR612, SCYL1, DRAP1, SYT12,
ANKRD13D, RPS6KB2, LRP5, PPP6R3, TPCN2, RNF121, XNDC1N, XNDC1N-ZNF705EP-ALG1L9P, FAM168A, C2CD3, PPME1, KLHL35, ANKRD42, ANKRD42-DT, TMEM126B, ME3, ENDOD1, YAP1, YAP1-DT, MSANTD4, POGLUT3, PTS, ATP5MG, AP001267.1, ENSG00000285827,
TLCD5, SLC37A2, JAM3, PARP11, CHD4, TPI1, ENSG00000214826, LOC374443, CREBL2, BHLHE41, ENSG00000255968, AC009511.2, CAPRIN2, DENND5B-AS1, ETFBKMT, ZCRB1, HDAC7, LMBR1L, MIR1293, SMAGP, SCN8A, ATG101, COQ10A, STAT2, ATP5F1B,
NACA, ARHGEF25, CPSF6, YEATS4, AC025257.1, PAWR, BTG1, ENSG00000245904, NEDD1, AC079174.1, SART3, C12orf76, VPS29, TBX3, PXN, P2RX4, CDK2AP1, ANKLE2, GJB2, CPAP, RASL11A, FLT3, ENSG00000261485, CCDC169, CCDC169-SOHLH2,
RFXAP, UFM1, LINC00571, MRPS31, WBP4, TSC22D1, LCP1, LRRC63, SPRYD7, DHRS12, ENSG00000231856, TMEM272, ENSG00000285444, KLF12, KCTD12, GPC6, AL354811.1, DZIP1, STK24, ENSG00000224418, ENSG00000260992, ZIC5, AL355338.1, ZIC2, TMTC4,
ATP11A, ENSG00000274922, NDRG2, ZNF219, SLC7A8, ZFHX2, AP1G2, RNF31, PSME2, ENSG00000259529, GMPR2, NEDD8, NEDD8-MDP1, DHRS1, NOP9, HECTD1, MIPOL1, RN7SL2, AL627171.1, ENSG00000282885, HIF1A-AS3, PPP2R5E, ENSG00000261242, SGPP1, ENSG00000289290,
PLEK2, PIGH, VTI1B, AC005280.1, VASH1, AF111169.2, POMT2, TDP1, PPP4R3A, RIN3, DICER1, DICER1-AS1, BCL11B, EML1, ANKRD9, INF2, ADSS1, SIVA1, CEP170B, NUDT14, ENSG00000257622, TUBGCP5, OCA2, AC022613.2, KLF13,
RHOV, ENSG00000274798, JMJD7-PLA2G4B, JMJD7, AC020659.2, HAUS2, LRRC57, ENSG00000285942, AC051619.6, GATM, GNB5, PIGB, PIGBOS1, ANXA2, RORA, AC009560.1, C2CD4A, ENSG00000259498, RPS27L, CA12, MAP2K1, CORO2B, ANP32A, EWSAT1, ARIH1,
ENSG00000261423, SEMA7A, CLK3, FAM219B, PPCDC, COMMD4, SKIC8, AC090607.5, PSMA4, ABHD17C, SEMA4B, FAM174B, ENSG00000289200, ENSG00000288872, IGF1R, LUNAR1, PCSK6, FAM234A, RAB11FIP3, HAGHL, AL031710.2, PKD1, MIR3180-5, FLYWCH2, TNFRSF12A,
CLDN6, AJ003147.1, AC025283.2, ADCY9, ROGDI, CEP20, REXO5, ERI2, RRN3P1, LINC02175, AC145285.6, TAOK2, CORO1A, ENSG00000288983, AC135050.5, SHCBP1, ENSG00000260782, HDIP1, LONP2, LOC105371240, CBLN1, BRD7, AC007493.2, CYLD, MIR3181,
MATCAP1, AC027682.6, SLC7A6, NIP7, COG8, ZNF23, ENSG00000247324, ZFHX3, WDR59, BCAR1, MON1B, NUDT7, MEAK7, GSE1, FBXO31, CDT1, SLC22A31, ANKRD11-AS2, CRK, SLC43A2, SMG6, ANKFY1, DLG4, ZBTB4, SHBG,
ENSG00000288993, TMEM220, TMEM220-AS1, ENSG00000285220, TRIM16, ZNF287, AC087164.1, FLII, MIEF2, SPECC1-DT, ANKRD13B, AC243571.2, DDX52, SOCS7, MIR4734, AC006449.6, ENSG00000278954, STAT5A, TUBG2, AC100793.2, CNTNAP1, CCR10, NBR1, ENSG00000267002, ENSG00000267340,
ENSG00000291018, RPRML, AC009720.1, LOC101927557, CUEDC1, RNF43, MTMR4, INTS2, ACE, MAP3K3, LIMD2, ENSG00000279369, NOL11, TTYH2, MGC16275, HID1, MIF4GD, MIF4GD-DT, MXRA7, AC005837.4, SEPTIN9-DT, LOC112268198, BIRC5, LGALS3BP, SLC26A11,
SGSH, AC139149.1, NDUFV2, ENSG00000265257, ENSG00000288939, SS18, AC090206.1, C18orf32, AC100778.3, MIR1539, LIPG, MBD2, LOC105372126, MALT1, MALT1-AS1, ZCCHC2, NFATC1, SLC66A2, PLPP2, FGF22, PRTN3, STK11, CSNK1G2, OAZ1, ENSG00000273734,
LINGO3, ENSG00000288906, GNA11, MATK, ENSG00000267980, TRAPPC5, TYK2, DOCK6, SWSAP1, AC024575.1, GET3, HOOK2, RTBDN-AS1, MIR5695, FARSA, GADD45GIP1, ENSG00000267598, MIR1199, ENSG00000141858, PRKACA, AKAP8, FAM32A, JUND, CRTC1, ZNF43,
LINC00662, LINC02987, LRP3, PEPD, ZNF302, SCGB2B2, ENSG00000279329, USF2, ARHGAP33, LRFN3, ZNF540, ZNF571, ZNF607, ENSG00000267552, SARS2, LRFN1, PAFAH1B3, PRR19, BCL3, NKPD1, BICRA, BICRA-AS2, NOP53, PRR12, AP2A1,
CLEC11A, KLKP1, AC008750.5, ZNF321P, ZNF813, AC020922.4, TMEM238, ZNF772, ENSG00000268163, ENSG00000268266, ZNF814, ERVK3-1, CHMP2A, ENSG00000289136, RNF144A, IAH1, LOC101929691, TRIB2, AC009486.2, RDH14, AC012506.2, UBXN2A, PFN4, ZNF513, PPM1G,
NRBP1, LBH, STRN, CYP1B1-AS1, MSH2, CCDC88A, TMEM17, PELI1, AC016700.3, NAGK, AC007881.3, PRADC1, STAMBP, C2orf81, TTC31, CCDC142, ENSG00000186854, ANKRD36BP2, ZNF892, ENSG00000289370, SNRNP200, COX5B, INPP4A, AC079447.1, C2orf15,
IL18R1, FHL2, ENSG00000259863, SH3RF3, GPR17, SMPD4BP, UBXN4, CXCR4, ZEB2, EPC2, RBMS1, MIR4785, SP5, GAD1, TLK1, HAT1, CHN1, ATF2, MIR933, AC096649.1, UBE2E3, ENSG00000236153, OSGEPL1, OSGEPL1-AS1, AKAP19,
INPP1, AC006460.2, CCDC150, ENSG00000282836, C2orf69, LOC101927687, AOX1, ABI2, NRP2, IDH1-AS1, RPE, ENSG00000233143, TNS1, NHEJ1, ENSG00000279964, CAB39, MLPH, ENSG00000289261, RAB17, RAB17-DT, KLHL30, GPC1, D2HGDH, PANK2, ENSG00000229539,
AL133396.2, SLC23A2, BFSP1, DZANK1, POLR3F, ENSG00000234832, DNMT3B, GDF5, AAR2, NDRG3, SAMHD1, KCNK15, DBNDD2, ZNF335, PREX1, RIPOR3-AS1, MC3R, MIMS2, ENSG00000225806, NELFCD, ENSG00000285091, AL357033.1, GID8, BIRC7, NKAIN4,
PPDPF, SAMD10, CXADR, IFNGR2, CBR3, HMGN1, TRAPPC10, PTTG1IP, ENSG00000289009, SSR4P1, POFUT2, ENSG00000223768, LOC101928796, ENSG00000289511, BCL2L13, USP18, UFD1-AS1, C22orf39, ARVCF, AC006547.2, ZNF280B, GUSBP11, ENSG00000290440, ADORA2A, KREMEN1,
GAS2L1, NEFH, AC000035.1, DRG1, TXN2, CARD10, L3MBTL2, SEPTIN3, NAGA, Z99716.2, NDUFA6, NDUFA6-DT, AL021878.2, RRP7BP, BIK, ENSG00000241990, PPARA, TRMU, AL022328.1, ENSG00000251322, EDEM1, ENSG00000180385, RPL32, LINC00620, NR2C2,
FGD5-AS1, DPH3, OXNAD1, PLCL2, OSBPL10, ARPP21, TRANK1, ACAA1, CCK, ZNF445, WDR6, CCDC71, BSN, BSN-DT, RNF123, MST1, INKA1, HYAL2, HEMK1, CHDH, IL17RB, KCTD6, AC116036.2, CEP15, PTPRG-AS1,
UBA3, FAM86DP, LINC02018, ARL13B, PROS1, CRYBG3, ENSG00000282527, TEX55, GSK3B-DT, KALRN, ZXDC, GATA2, DNAJC13, ARMC8, RASA2, COMMD2, TSC22D2, P2RY1, GMPS, SEC62, FHL1P1, LAMP3, C3orf70, ENSG00000224614, DYNLT2B,
TM4SF19-AS1, ENSG00000272741, UBXN7, NRROS, ENSG00000288990, BDH1, TMEM129, NICOL1, TADA2B, ABLIM2, ZNF518B, ENSG00000287154, FAM184B, CCDC149, KLF3, ENSG00000231160, LIAS, RPL9, UCHL1, UCHL1-DT, TEC, BTC, FAM47E-STBD1, ENSG00000289379, ANTXR2,
LAMTOR3, UGT8, ARLN, PRDM5, SLC7A11, FHDC1, TLR2, PLRG1, CLCN3, TRAPPC11, RWDD4, IRF2, ENSG00000286256, CCDC110, ENSG00000249679, FAT1, ENSG00000288549, MTRR, FASTKD3, LINC02226, MIR4458HG, AC091965.1, OTULIN, OTULIN-DT, ANKH,
ENSG00000272057, MYO10, NPR3, AMACR, ENSG00000289791, RPL37, FBXO4, ITGA2, ITGA2-AS1, CCNO, RAB3C, DEPDC1B, ENSG00000287434, PPWD1, CENPK, ENSG00000229666, CCNB1, KGD4, ARHGEF28, ENSG00000289924, LHFPL2, ZCCHC9, CKMT2-AS1, ARRDC3-AS1, ARB2A,
ARB2A-DT, STARD4, STARD4-AS1, REEP5, TNFAIP8, HSD17B4, PRR16, CEP120, TH2LCRR, C5orf15, PCBD2, ENSG00000279799, AC026691.1, YIPF5, RPS14, ZNF300, CCNJL, FGF18, FBXW11, ENSG00000288799, CPLX2, CLTB, FGFR4, PDLIM7, B4GALT7,
N4BP3, SQSTM1, MAPK9-DT, DUSP22, ENSG00000287265, FOXC1, MYLK4, FAM50B, ECI2-DT, AL031123.5, ENSG00000285219, MYLIP, NHLRC1, SOX4, LINC01012, H2BC14, H2AC14, PPP1R18, IER3, HCG20, MICB, PRRC2A, ENSG00000289375, SKIC2, NELFE,
DAXX, RPS10, RPS10-NUDT3, ILRUN, RPL7L1, GTPBP2, CYP39A1, SLC25A27, ENSG00000270761, FBXO9, LOC128031835, AL034374.1, RAB23, LINC02542, FOXO3, MARCKS, KPNA5, ASF1A, L3MBTL3, ENPP1, PHACTR2, CNKSR3, LOC101928868, ENSG00000288520, DYNLT1,
LINC01558, FAM120B, FAM20C, GPER1, KDELR2, ZNF12, C1GALT1, COXFA4, AC007029.1, VWDE, PALS2, GSDME, SNX10-AS1, HOXA5, AVL9, RP9P, BLVRA, PURB, AC004854.2, ENSG00000223475, CHCHD2, GUSB, LINC00174, LINC03011, CLDN3,
ELN, CLIP2, ENSG00000287815, MAGI2-AS3, DMTF1, DMTF1-AS1, LRRD1, SDHAF3, BHLHA15, ZNF394, ZKSCAN1, AC073842.2, CUX1, EFCAB10, DUS4L, COG5, DUS4L-BCAP29, SLC26A4, FOXP2, CAV1, TMEM209, SSMEM1, PODXL, UBN2, AGK,
AGK-DT, LOC155060, AC073314.1, KRABD3, CHPF2, SMARCD3, ARHGEF10, ENSG00000260093, AC069185.1, DLC1, MTUS1, MTUS1-DT, TNFRSF10D, CHMP7, TRIM35, DUSP4, ENSG00000285601, LOC107986935, PPP2CB, MAK16, PLPBP, DDHD2, AC084024.4, ANK1, HGSNAT,
LYN, ENSG00000272192, DNAJC5B, STAU2, JPH1, GDAP1, AC012533.1, CIBAR1, FBXO43, C8orf76, FER1L6-AS1, TRIB1, LOC124902026, ZFP41, AC105219.2, DGAT1, SLC52A2, VPS28, TONSL, RECQL4, LRRC14, VLDLR, VLDLR-AS1, GLIS3, ENSG00000228322,
SPATA6L, AK3, AL353151.2, GLDC, LURAP1L-AS1, ACER2, AL391834.3, APTX, ANKRD18B, VCP, FBXO10, PABIR1, TJP2, APBA1, AL162412.1, TRPM3, ENSG00000203321, RFK, GNA14-AS1, FRMD3, UBQLN1, UBQLN1-AS1, LOC124902204, CKS2, AUH,
SUSD3, ZNF782, TDRD7, AL512590.3, STX17, ENSG00000255145, MSANTD3, NIPSNAP3B, ECPAS, PTGR1, INIP, AKNA, RN7SL30P, TTC16, CDK9, MIR3960, MIR2861, AK1, SLC27A4, ZDHHC12, ENSG00000223478, C9orf50, UBE2V1P4, QRFP, FIBCD1,
UCK1, GFI1B, GPSM1, AGPAT2, LINC02908, CD99, WWC3, ASB9, MAP3K15, KLHL15, ARX, ELK1, SLC38A5, SLC35A2, OTUD5, MAGED1, FAM156A, PHF8, LINC01278, MSN, FOXO4, ZMYM3, BEX3, ENSG00000288597, ZCCHC18,
PLS3-AS1, LINC01285, UPF3B, CHCHD2P1, LINC00629, ZNF449, ZNF75D, MTMR1, CD99L2, PLXNA3, VAMP7, CDK11B, FO704657.1, AL590822.1, TNFRSF14, TP73, ENSG00000227589, PHF13, CLSTN1, MFN2, AL096840.2, AC254633.1, EPHA2, ENSG00000227959, CROCCP3,
MAN1C1, TRNP1, ENSG00000224311, GPR3, AHDC1, TRNAU1AP, AL354919.2, SPOCD1, TMEM54, ENSG00000278966, MNMIP1, STK40, CDCA8, NDUFS5, MYCL, CAP1, ZFP69B, ZFP69B-DT, HIVEP3, ZNF691, ZNF691-DT, KDM4A, ENSG00000284989, ST3GAL3, SNORD46,
ENSG00000291138, CMPK1, EPS15-AS1, LINC00466, ENSG00000290094, GADD45A, ZRANB2-DT, LRRIQ3, FPGT, FPGT-TNNI3K, DNAJB4, AC103591.3, HS2ST1, LRRC8C, LRRC8C-DT, ENSG00000271949, EEIG2, ST7L, BCAS2, WDR3, GDAP2, GNRHR2, ENSG00000180867, PLEKHO1, VPS72,
S100A11, NPR1, PYGO2, ENSG00000271380, GLMP, PEA15, DUSP12, ALDH9A1, ENSG00000215838, ENSG00000234142, CREG1, MPC2, DCAF6, GPR161, SUCO, CEP350, AL353708.1, XPR1, KIAA1614-AS1, COLGALT2, TPR, PLA2G4A, ARL8A, AL592146.2, CDK18,
SLC41A1, ENSG00000286619, PFKFB2, PTPN14, TLR5, AC099066.1, EPHX1, ITPKB, AL139288.1, LINC01132, ENSG00000258082, GPR137B, ACTN2, CHRM3, ZBTB18, ENSG00000289055, ENSG00000272195, ZNF669, ENSG00000286747, AKR1E2, ENSG00000242147, PRKCQ-AS1, VIM, AL158211.3, PRTFDC1,
ENSG00000285859, MASTL, YME1L1, BAMBI, ZEB1, KIF5B, ZNF37A, ENSG00000283930, ANK3, ARID5B, LRRTM3, ENSG00000289325, UNC5B, CHCHD1, ENSG00000288823, TSPAN14, UBTD1, FGF8, NPM3, OGA, PSD, LOC105378482, DUSP5, ATRNL1, JAKMIP3,
ZNF511, CYP2E1, BET1L, MIR210, MIR210HG, PHRF1, ASCL2, CD81, OSBPL5, EIF3F, TUB, ENSG00000254554, KCNJ11, DNAJC24, DCDC1, API5, TTC17, AC087276.2, C11orf96, EXT2, TP53I11, PHF21A, DGKZ, CHRM4, PTPRJ,
SLC43A3, FAM111B, ENSG00000289635, SYT7, NXF1, SNX32, MUS81, ENSG00000289560, BRMS1, CLCF1, ENSG00000256514, AP003419.3, RAB6A, AP002770.1, NEU3, RPS3, SNORD15A, GDPD5, AP003119.3, SRSF8, ZC3H12C, ARHGAP20, NCAM1, DDX6, AP004609.3,
NECTIN1, ARHGEF12, SORL1, SORL1-AS1, AP000926.2, ACAD8, THYN1, ENSG00000291189, ZNF384, ENSG00000289303, ENO2, A2ML1, ETV6, AC092112.1, CMAS, PTHLH, FGD4, ENSG00000257718, PRICKLE1, AQP6, TFCP2, DAZAP2, AC068987.2, SP1, ERBB3,
LRP1, LOC128125814, ENSG00000257953, IRAK3, CNOT2, PRANCR, PPP1R12A, PPP1R12A-AS1, SLC6A15, VEZT, FGD6, SCYL2, DEPDC4, NFYB, SVOP, ENSG00000279630, ENSG00000279925, PHETA1, LINC02356, AACS, PXMP2, POLE, ENSG00000256632, SAP18, LOC124900339,
SKA3, MRPL57, USPL1, FRY, AL627232.1, AL162713.2, CDADC1, ENSG00000288743, NEK5, LOC101929657, CKAP2, CKAP2-DT, ENSG00000223458, POU4F1, RAP2A, UBAC2, UBAC2-AS1, ENSG00000289594, ANKRD10, MCF2L, ADPRHL1, DAD1, SLC7A7, HAUS4, MIR4707,
CDH24, C14orf119, PPP1R3E, NFATC4, G2E3, ENSG00000151327, MBIP, AL132857.1, SLC25A21-AS1, TMX1, PTGER2, ENSG00000289424, PSMC6, PRKCH, PRKCH-AS1, SYNE2, TMEM229B, RAD51B, EXD2, AL359317.1, PCNX1, AC004825.2, YLPM1, DLST, NEK9,
AL049780.2, NRXN3, SEL1L, SPATA7, CALM1, OTUB2, DDX24, IFI27L1, SYNE3, ATG2B, GSKIP, RCOR1, ENSG00000288610, AL132712.1, KIF26A, MIR4710, NSMCE3, ENSG00000259720, ZNF770, ITPKA, MAPKBP1, MAPDA, LCMT2, SHF, TMOD3,
ENSG00000259577, CCPG1, PIERCE2, ICE2, RORA-AS1, OAZ2, IGDCC3, RAB11A, NEO1, SIN3A, TBC1D2B, SH2D7, CHRNB4, ARNT2-DT, ARNT2, IL16, EFL1, SAXO2, ENSG00000254779, LOC105370947, ABHD2, AC013565.3, MIR9-3HG, AC133637.2, RHCG,
TTLL13, ENSG00000261147, NGRN, ENSG00000275674, MAN2A2, HDDC3, VPS33B, VPS33B-DT, AC068831.6, ENSG00000284946, LINS1, ALDH1A3-AS1, LINC02348, LMF1, ENSG00000259910, ATP6V0C, ENSG00000259784, DNAAF8, ANKS3, EMP2, MIR365A, TMC5, KDM8, ENSG00000288656, ENSG00000289755,
ENSG00000289756, ENSG00000291188, PRRT2, ENSG00000280893, ZNF768, ENSG00000278922, ZNF689, ENSG00000289491, ENSG00000260899, TMEM265, RNF40, CFAP119, FBXL19-AS1, KAT8, AC093520.1, GPT2, SYNAGE, CYLD-AS1, RPGRIP1L, FTO, ENSG00000245694, NUP93-DT, CPNE2, DOK4, LOC388282,
CMTM3, CMTM4, ENSG00000289415, AC027682.4, GFOD2, EDC4, AC126773.6, PDF, TERF2, MIR1538, DDX19B, ZNF821, DYNLRB2, ENSG00000259867, CBFA2T3, ENSG00000198211, ABR, HIC1, SRR, HASPIN, ATP2A3, AC004771.4, AC135178.4, KRABD2, RPL26,
ENSG00000263809, ENSG00000288750, HS3ST3A1, CENPV, ULK2, AC015726.2, MAP2K3, SPAG5, ENSG00000227543, AC023389.1, SLC6A4, ADAP2, RNF135, AC138207.4, ZNF207, MIR632, SLFN5, AC022916.1, PIP4K2B, RAPGEFL1, CDC6, TOP2A, TNS4, ODAD4, DHX58,
AC099811.5, IFI35, DHX8, ENSG00000261575, LRRC46, MRPL10, H1-9P, NOG, TSPOAP1-AS1, SKA2, RNFT1, RNFT1-DT, HEATR6, ENSG00000267416, ENSG00000267280, MRC2, ICAM2, ERN1, MRPS7, GGA3, TMEM94, UNK, MIR4738, AANAT, ENSG00000267737,
CBX4, ENDOV, RNF213-AS1, NPTX1, ENSG00000280351, ENSG00000278200, ENSG00000289140, AC145207.2, UTS2R, GACAT2, PPP4R1, ENSG00000263627, RAB31, AP005137.2, LAMA3, DSG2, GALNT1, FHOD3, LINC01902, PIK3C3, SETBP1, ENSG00000267764, AC100778.1, AC100778.4, SMAD4,
DOK6, ZNF516, SHC2, PWWP3A, MKNK2, ENSG00000290068, SH2D3A, ZNF358, ELAVL1, ENSG00000289255, RAB11B, RAB11B-AS1, ENSG00000283108, ENSG00000196605, SLC44A2, YIPF2, TIMM29, KANK2, ENSG00000267082, ZNF563, AC018761.2, RTBDN, ZSWIM4, MISP3, ENSG00000266913,
ADGRE3, ZNF333, ENSG00000268564, LOC124904643, BABAM1, ENSG00000269307, AC005759.1, ENSG00000288837, SUGP1, MAU2, ATP13A1, ZNF93, ENSG00000290058, GPI, UBA2, LOC124904695, LOC124904701, FXYD7, ZNF568, SPINT2, MRPS12, MIR4530, SERTAD1, AC010271.2, SERTAD3-AS1,
COQ8B, PCAT19, RABAC1, ENSG00000268643, MEGF8, ZNF576, IRGQ, SRRM5, CADM4, ZNF284, ENSG00000267188, ZNF229, MIR4531, LOC124904731, MEIS3, MAMSTR, HSD17B14, AC026803.2, KASH5, LOC101928295, FCGRT, MED25, PTOV1, PTOV1-AS1, ZNF473CR,
ZNF473-AS1, ZNF175, ZNF610, ZNF888, ENSG00000269646, ZNF264, ZNF773, ENSG00000236008, ADAM17, ENSG00000271855, RAD51AP2, RHOB, DNAJC27, DNAJC27-AS1, MAPRE3, RNA5SP89, SPDYA, AC097724.1, GALNT14, SLC30A6, SLC30A6-DT, CRIM1, HEATR5B, GPATCH11, SRBD1,
ATP6V1E2, RPS27A, CLHC1, AFTPH, ENSG00000260101, RAB1A, ETAA1, LINC01829, C1D, AAK1, AC022201.2, TGFA, MRPL53, EVA1A, AC022210.2, LINC03052, ENSG00000291126, CIAO1, ARID5A, MGAT4A, MITD1, MRPL30, LONRF2, ENSG00000289077, NPAS2,
SLC67A2, TMEM182, ACTR3, SCTR-AS1, ENSG00000273537, ENSG00000277444, LYPD6B, RND3, LY75, LY75-CD302, DPP4, ENSG00000230918, IFIH1, BBS5, ENSG00000251569, UBR3, AC007405.2, DLX1, ITGA6, LOC100289479, SP9, HOXD8, LINC01116, LINC01117, ITGA4,
ZNF804A, LOC105373780, FAM171B, GULP1, ENSG00000233766, TMEFF2, DNAH7, PGAP1, ALS2, ENSG00000289490, AC080075.1, CATIP-AS1, CFAP65-AS1, SP100, ITM2C, DGKD, HJURP, ESPNL, ASB1, LINC03100, ENSG00000291147, SOX12, SCRT2, ENSG00000270299, ENSG00000226644,
ENSG00000286022, AL121899.4, CENPB, RNF24, CRLS1, MCM8-AS1, PLCB4, RRBP1, ZNF133, MMP24, CPNE1, RBM12, EPB41L1, CTNNBL1, CHD6, TOX2, ZMYND8, ENSG00000289848, LINC01270, PTPN1, ENSG00000218018, PMEPA1, NKILA, ENSG00000291067, RAB22A,
VAPB, ENSG00000215440, PSMA7, SS18L1, ENSG00000130703, ENSG00000225978, HAR1B, ENSG00000274915, MIR99AHG, MRPL39, HUNK, MIS18A, ENSG00000223799, IL10RB, ENSG00000288842, ENSG00000273796, COL18A1, PRMT2, LINC00896, ZNF74, P2RX6, ENSG00000284130, LRRC74B, ENSG00000206145, ENSG00000290799,
ENSG00000215478, DERL3, TPST2, ENSG00000275942, Z99774.1, MIATNB, ENSG00000276991, LIF, LIF-AS2, EIF3D, PDGFB, CYB5R3, AL121672.3, ENSG00000197182, AC026202.2, THUMPD3-AS1, HDAC11, HDAC11-AS1, UBE2E2-DT, ZNF860, TRIM71, CSRNP1, AC018358.1, AC006058.3, ZNF852,
CCDC12, PLXNB1, SHISA5, NICN1, ENSG00000283189, GLT8D1, NEK4, TASOR, SPATA12, EIF4E3, EPHA3, DCBLD2, AC091212.1, FILIP1L, TOMM70, LNP1, CEP97, GRAMD1C, POLQ, MYLK, SLC12A8, SLC41A3, LOC105374088, CHST13, MBD4,
IFT122, PLXND1, FAM86HP, EPHB1, DBR1, TRPC1, AC072028.1, ARHGEF26, ARHGEF26-AS1, RSRC1, C3orf80, SKIL, AC026316.2, NDUFB5, MRPL47, ENSG00000288698, FAM131A, MAGEF1, LOC107986163, P3H2, P3H2-AS1, ENSG00000214145, FBXO45, WDR53, PIGZ,
CPLX1, ENSG00000273179, EVC, CFAP184, ENSG00000290015, RNA5SP152, TBC1D1, RBM47, LINC00682, MOB1B, MOB1B-AS1, PARM1, PAQR3, ENSG00000249307, SCD5, COQ2, GRID2, ATOH1, ANKRD50, AC097372.1, ARFIP1, TIGD4, ENSG00000287642, MAP9, PALLD,
ENSG00000177822, AC108142.1, DCTD, ING2, ING2-DT, IRF2-DT, ANKRD33B, NIPBL-DT, DAB2, ENSG00000289699, PTGER4, ENSG00000289540, HMGCS1, MOCS2, MOCS2-DT, ARL15, ENSG00000288957, CCNO-DT, SLC38A9, PLK2, ELOVL7, ZSWIM6, MARVELD2, ENSG00000249085, HEXB,
F2RL1, SERINC5, ENSG00000288741, CCNH, ENSG00000285190, CETN3, CETN3-AS1, ARRDC3, NR2F1, AC008840.1, FBXL17, ENSG00000286503, ENSG00000249996, ENSG00000251680, LINC02863, KIF3A, ENSG00000288758, TXNDC15, ENSG00000274934, ENSG00000277524, EGR1, CXXC5-AS1, PSD2-AS1, HBEGF, AC008438.2,
HDAC3, SPRY4, MIR3142HG, ENSG00000253978, WWC1, ZFP2, ENSG00000270504, PPP1R3G, SLC35B3, GCNT2, RANBP9, CAP2, KIF13A, H2AC10P, ENSG00000290789, H2BC10, LOC101928743, H2AC11, H2BC13, H2AC13, ENSG00000217862, H4C12, C6orf136, PSORS1C1, MICA,
FKBPL, AL645941.1, RNY4P10, RING1, ENSG00000288751, HCG25, ENSG00000289975, ILRUN-AS1, LRFN2, OARD1, NFYA, CUL7, DLK2, RUNX2, CD2AP, C6orf141, LOC730101, ENSG00000231441, ADGRB3, KHDC1-AS1, ENSG00000243501, LCA5, AL391840.3, SH3BGRL2, ELOVL4,
LOC124901351, PGM3, RWDD2A, PNRC1-DT, MMS22L, MIR2113HG, POU3F2, POPDC1, POPDC1-AS1, TRAF3IP2, FYN, TPD52L1, IL20RA, HEBP2, ENSG00000232618, SHPRH, SCAF8, LOC115308161, SFT2D1, LOC100289495, RNASET2, ENSG00000249141, ENSG00000226445, AC092428.1, RNF216P1,
FSCN1, RAC1, ENSG00000271253, TSPAN13, MALSU1, NFE2L3, HOXA1, LOC105375216, ENSG00000237004, RP9, DPY19L2P1, URGCP, URGCP-MRPS24, FASTKD4, TNS3, VPS37D, GSAP, PTPN12, SEMA3E, FZD1, CYP51A1, CASD1, PPP1R9A, ENSG00000284707, LMTK2,
BRI3, SMURF1, TAF6, CNPY4, MBLAC1, PPP1R35, PPP1R35-AS1, AC092849.2, MOSPD3, AC005050.3, IFRD1, LOC128031837, ENSG00000288640, TSPAN12, GPR37, CCDC136, MKLN1, SLC35B4, CYREN, AC083862.3, DENND2A, ENSG00000285904, ZYX, FAM131B-AS2, CUL1

Transcription factor: MAX (MYC associated transcriptional regulator X)
